Gene list: Night blindness
Species: Homo sapiens
Database: Enrichr library Jensen DISEASES
Set type: genes associated with a disease
Resource: http://diseases.jensenlab.org/

Genes (39):
ABCA4, CABP4, CACNA1F, CACNA2D4, CCDC66, CNGA1, CNGB3, CRB1, DNASE1L1, EYS, FAM161A, GNAT1, GNB5, GPR179, GRK1, GRK7, GRM6, LCA5, NRL, OXCT1, PDE6B, PLIN2, PRPF31, PRPF8, RDH5,
RGS11, RGS7, RHO, RLBP1, RP2, RP9, RPE65, RPGR, RS1, SAG, SLC25A24, TRPM1, TULP1, ZNF513
